Relations of Homo sapiens SHF in curated interaction databases, through Pathway Commons

SHF interacts with CHN2 (BioGRID) [PMID 32296183]; FANCA (IntAct) [PMID 31585087]; GSR (IntAct) [PMID 31585087]; LIFR (IntAct) [PMID 31585087]; MARK2 (IntAct) [PMID 31585087]; PDGFRA (BioGRID) [PMID 11095946]; RPL36 (IntAct) [PMID 31585087]; RPS18 (IntAct) [PMID 31585087].